Organism: Homo sapiens
Source: Probes & Drugs

Targets (10):
- IMPA1 (inositol monophosphatase 1): biochemical pActivity 6.35
- CASP3 (caspase 3): biochemical pActivity 4.46
- POLB (DNA polymerase beta): biochemical pActivity 4.2
- MAPT (microtubule associated protein tau): biochemical pActivity 5.6
- NPC1 (NPC intracellular cholesterol transporter 1): biochemical pActivity 5.35
- SENP8 (SUMO peptidase family member, NEDD8 specific): biochemical pActivity 5.73
- SENP7 (SUMO specific peptidase 7): biochemical pActivity 5.39
- MEN1 (menin 1): biochemical pActivity 4.6
- RAB9A (RAB9A, member RAS oncogene family): biochemical pActivity 5.5
- KMT2A (lysine methyltransferase 2A): biochemical pActivity 4.6

Compound: ML235 Analog
